primitive bladder
Mus musculus, Alliance of Genome Resources curated wild-type expression

The primitive bladder (PBL) (syn: cranial urogenital sinus) (TS:19-TS:21) is the anterior/cranial part of the urogenital sinus, lined with urothelium, located anterior to the attachment point of the common nephric duct/nephric duct at the urogenital sinus ridge. At TS:19 the primitive bladder is an epithelial lined cavity comprised of urothelium of primitive bladder (upbl, endoderm-derived epithelium) and the adjacent mesenchyme of primitive bladder (mpbl, mesoderm-derived). From TS:20-TS:21 it is also comprised of developing vasculature of primitive bladder (TS:20-TS:21), outer layer of primitive bladder (either serosa of primitive bladder (TS:20-TS:21) or adventitia of primitive bladder) and from TS:21, muscle layer of primitive bladder. From TS:20, the mesenchyme of primitive bladder is subdivided into inner and outer layers. Becomes bladder (TS:22-TS:28).

Identifier: EMAPA:30870
Parent terms: part of urogenital sinus
Child terms with annotated genes: urothelium of primitive bladder (69); mesenchymal layer of primitive bladder (49); developing vasculature of primitive bladder (6); nerve of primitive bladder (5); muscle layer of primitive bladder (2); outer layer of primitive bladder (6)
Aspect: anatomical structure

Genes expressed here (278):
- 4933409K07Rik: (TS21, RNA in situ)
- 8030497I03Rik: (TS20, RNA in situ)
- 9230110F11Rik: (TS21, RNA in situ)
- 9530018H14Rik: (TS21, RNA in situ) PMID:31838787
- Aard: (TS21, RNA in situ)
- Acaa1b: (TS21, RNA in situ)
- Acox3: (TS20, RNA in situ)
- Acss1: (TS20, RNA in situ)
- Acta2: (TS21, immunohistochemistry)
- Adam12: (TS21, RNA in situ)
- Adam19: (TS21, RNA in situ); (TS20, RNA in situ)
- Adam24: (TS20, RNA in situ)
- Adamts5: (TS20, RNA in situ)
- Aff3: (TS21, RNA in situ) PMID:12079280
- Aldh1a2 (aldehyde dehydrogenase family 1, subfamily A2): (TS21, western) PMID:32562756; (TS21, RT-PCR) PMID:32562756; 1 more
- Ano1: (TS20, RNA in situ)
- Arl1: (TS20, RNA in situ)
- Arl2bp: (TS20, RNA in situ)
- Arnt2: (TS21, RT-PCR) PMID:19303107
- Arpc1b: (TS21, RNA in situ)
- Asb4: (TS21, RT-PCR) PMID:19303107
- Ascl1: (TS21, RNA in situ)
- Atf7ip2 (activating transcription factor 7 interacting protein 2): (TS21, RNA in situ)
- Atp5mc1: (TS21, RNA in situ)
- B230117O15Rik: (TS20, RNA in situ)
- Bacc1: (TS21, RNA in situ)
- Bgn: (TS20, RNA in situ)
- Brinp1: (TS21, RT-PCR) PMID:19303107
- C1qa: (TS20, RNA in situ)
- C1qtnf2: (TS20, RNA in situ)
- Cacna1h: (TS20, RNA in situ) PMID:12060068
- Canx: (TS21, RNA in situ)
- Caprin1: (TS20, RNA in situ)
- Carhsp1: (TS20, RNA in situ)
- Ccne2: (TS21, RNA in situ)
- Cd24a (CD24a antigen): (TS21, RNA in situ)
- Cd2ap: (TS21, RNA in situ)
- Cd34: (TS20, RNA in situ); (TS21, RNA in situ)
- Cdh1: (TS21, immunohistochemistry) PMID:32562756
- Cdh11: (TS21, RNA in situ)
- Cdh2: (TS21, RT-PCR) PMID:19303107
- Cdon: (TS21, RNA in situ) PMID:10974670
- Cep83: (TS21, RNA in situ)
- Cltrn: (TS21, RNA in situ)
- Cnbp: (TS20, RNA in situ)
- Col13a1: (TS20, RNA in situ)
- Col14a1 (collagen, type XIV, alpha 1): (TS20, RNA in situ)
- Col16a1: (TS20, RNA in situ); (TS20, RNA in situ) PMID:17452023
- Col19a1 (collagen, type XIX, alpha 1): (TS21, RNA in situ)
- Col3a1: (TS21, RNA in situ)
- Col4a2: (TS20, RNA in situ)
- Col5a2 (collagen, type V, alpha 2): (TS20, RNA in situ)
- Col6a1: (TS20, RNA in situ)
- Col6a3: (TS20, RNA in situ)
- Col9a1: (TS21, RNA in situ)
- Cpb2: (TS20, RNA in situ)
- Crtap: (TS20, RNA in situ)
- Csrp1: (TS21, RNA in situ)
- Ctxn3: (TS21, RNA in situ)
- Cxcl15 (C-X-C motif chemokine ligand 15): (TS20, immunohistochemistry) PMID:10714680
- Cxxc4: (TS21, RNA in situ)
- Cyp51: (TS20, RNA in situ)
- Dcc: (TS21, RNA in situ) PMID:9441666
- Dcn: (TS20, RNA in situ)
- Ddr2: (TS21, RNA in situ)
- Ddt: (TS21, RNA in situ)
- Ddx21 (DExD box helicase 21): (TS20, RNA in situ)
- Ddx47: (TS20, RNA in situ)
- Dkk1 (dickkopf WNT signaling pathway inhibitor 1): (TS21, RNA in situ)
- Dsc3: (TS21, RNA in situ)
- Dsg2: (TS21, RNA in situ)
- Dzip1: (TS21, RNA in situ); (TS20, RNA in situ)
- Ebf3: (TS21, RNA in situ)
- Edf1: (TS21, RNA in situ)
- Efna1 (ephrin A1): (TS21, RNA in situ)
- Efr3a: (TS21, RNA in situ)
- Egr1: (TS21, RNA in situ)
- Elavl1: (TS20, RNA in situ); (TS21, RNA in situ)
- Elavl3: (TS21, immunohistochemistry)
- Elk3: (TS21, RNA in situ)
- Elob: (TS21, RNA in situ)
- Elovl6 (ELOVL fatty acid elongase 6): (TS20, RNA in situ)
- Emilin1: (TS21, RNA in situ)
- Entpd5: (TS21, RNA in situ)
- Epha4: (TS21, RNA in situ)
- Ephb1: (TS21, RT-PCR) PMID:19303107
- Ets1: (TS21, RNA in situ)
- Exo1 (exonuclease 1): (TS21, RNA in situ)
- Fam53a: (TS20, RNA in situ)
- Fbn1: (TS21, RNA in situ)
- Fbp1: (TS21, RNA in situ)
- Fgf10: (TS21, RNA in situ)
- Foxa1: (TS21, RNA in situ)
- Foxp2: (TS21, RNA in situ)
- Fus: (TS20, RNA in situ)
- Fyttd1: (TS20, RNA in situ)
- Gata3: (TS21, RT-PCR) PMID:32562756
- Gata5: (TS21, RT-PCR) PMID:19303107
- Gdf6: (TS21, RNA in situ) PMID:32737436
- Gfra1: (TS21, RNA in situ)
- Gja1: (TS20, RNA in situ)
- Gnb4: (TS21, RNA in situ)
- Gng2: (TS21, RNA in situ)
- Gopc: (TS21, RNA in situ)
- Gpc3: (TS20, RNA in situ)
- Gpd1: (TS21, RNA in situ)
- Gpm6b: (TS21, RNA in situ)
- Gpr183 (G protein-coupled receptor 183): (TS21, RNA in situ)
- Grhl1: (TS21, RNA in situ)
- Gria4: (TS21, RNA in situ)
- Gsdmc4 (gasdermin C4): (TS21, RNA in situ)
- Gtf2f1: (TS20, RNA in situ)
- Gtf2f2: (TS20, RNA in situ)
- Gulp1: (TS21, RNA in situ)
- Hapln1: (TS21, RNA in situ)
- Hbb-bh1: (TS21, RNA in situ)
- Hbb-y: (TS21, RNA in situ)
- Hmga2: (TS21, RT-PCR) PMID:19303107
- Hoxa10: (TS21, RNA in situ)
- Hoxb13 (homeobox B13): (TS21, RNA in situ)
- Hoxd12: (TS21, RNA in situ)
- Hoxd13: (TS21, RNA in situ)
- Id1: (TS21, RNA in situ)
- Ide: (TS21, RNA in situ)
- Igdcc3: (TS21, RNA in situ)
- Igf1: (TS21, RNA in situ)
- Igfbp7: (TS21, RNA in situ)
- Ints10: (TS20, RNA in situ)
- Iqgap2: (TS21, RNA in situ)
- Itga9 (integrin alpha 9): (TS21, RNA in situ)
- Itgb7: (TS20, RNA in situ)
- Itih5: (TS21, RNA in situ)
- Jag1: (TS20, RNA in situ)
- Kcnb2: (TS20, RNA in situ) PMID:20015959
- Kcnk1: (TS21, RNA in situ)
- Klhl4: (TS21, RNA in situ); (TS21, RNA in situ) PMID:20510229
- Kpna2: (TS20, RNA in situ); (TS20, RNA in situ) PMID:17452023
- Krt5: (TS21, RNA in situ)
- Lgals1: (TS21, RNA in situ)
- Lgr5: (TS21, RNA in situ)
- Limd2: (TS20, RNA in situ)
- Lims1: (TS20, RNA in situ)
- Lix1l: (TS21, RNA in situ)
- Lmcd1: (TS21, RNA in situ)
- Lrrn4: (TS21, RNA in situ)
- Ltbp1: (TS21, RNA in situ)
- Ltbp3: (TS20, RNA in situ)
- Macrod2: (TS21, RNA in situ)
- Maf: (TS21, RNA in situ); (TS21, RNA in situ) PMID:20510229
- Man1a2: (TS21, RNA in situ)
- Matn1: (TS20, RNA in situ)
- Mbtps1: (TS21, RNA in situ)
- Mdk: (TS21, RT-PCR) PMID:19303107
- Meg3: (TS21, RNA in situ)
- Meiob: (TS21, RNA in situ)
- Meis1: (TS20, RNA in situ)
- Mfap1b: (TS20, RNA in situ)
- Mfap2: (TS20, RNA in situ)
- Mfap3: (TS20, RNA in situ)
- Mfap4: (TS20, RNA in situ); (TS21, RNA in situ)
- Mfap5: (TS20, RNA in situ)
- Mmp9: (TS21, RT-PCR) PMID:19303107
- Mmrn1: (TS21, RNA in situ)
- Mrps23: (TS21, RNA in situ)
- Msx2: (TS21, RNA in situ)
- Mtap: (TS20, RNA in situ)
- Mtch2: (TS20, RNA in situ)
- Myh11: (TS20, RNA in situ); (TS20, RNA in situ) PMID:17452023
- Myl9: (TS21, RNA in situ)
- Mynn: (TS20, RNA in situ)
- Myo10: (TS20, RNA in situ)
- Ncbp2: (TS20, RNA in situ)
- Ndufa11: (TS21, RNA in situ)
- Nefh: (TS21, immunohistochemistry)
- Nfat5: (TS21, RNA in situ)
- Nfia: (TS21, RNA in situ)
- Niban1: (TS21, RNA in situ)
- Nid2: (TS20, RNA in situ)
- Nphp1: (TS21, RNA in situ)
- Nr2f1os (nuclear receptor 2 subfamily 1 opposite strand): (TS21, RNA in situ)
- Nr3c1: (TS21, RNA in situ)
- Nsd2: (TS21, RNA in situ) PMID:9618163
- Nuf2: (TS20, RNA in situ)
- Nusap1 (nucleolar and spindle associated protein 1): (TS20, RNA in situ)
- Olfml3: (TS21, RNA in situ)
- P4ha1: (TS20, RNA in situ)
- Paics: (TS20, RNA in situ)
- Parm1: (TS19, RNA in situ) PMID:22766399
- Pbx2: (TS21, RNA in situ)
- Pcnt: (TS20, RNA in situ)
- Pcyox1 (prenylcysteine oxidase 1): (TS20, RNA in situ)
- Pdgfra: (TS21, RNA in situ)
- Pepd: (TS20, RNA in situ)
- Pgam1: (TS20, RNA in situ)
- Phlda2: (TS21, RT-PCR) PMID:19303107
- Pmpca: (TS20, RNA in situ)
- Pnma8a: (TS21, RNA in situ)
- Poldip2: (TS20, RNA in situ)
- Popdc2: (TS21, knock-in reporter) PMID:18189275
- Pparg (peroxisome proliferator activated receptor gamma): (TS21, immunohistochemistry) PMID:39798644
- Ppp1r3c: (TS21, RNA in situ)
- Prc1: (TS20, RNA in situ)
- Prdm1: (TS21, RNA in situ)
- Prickle2: (TS21, RNA in situ)
- Prkci (protein kinase C, iota): (TS20, RNA in situ) PMID:16931174
- Prkcz: (TS20, RNA in situ) PMID:16931174
- Prrx1: (TS21, RNA in situ)
- Prss23: (TS21, RNA in situ)
- Psd2 (pleckstrin and Sec7 domain containing 2): (TS21, RNA in situ)
- Psme3 (proteaseome (prosome, macropain) activator subunit 3 (PA28 gamma, Ki)): (TS21, RNA in situ)
- Pspc1: (TS20, RNA in situ)
- Ptn: (TS20, RNA in situ)
- Ptp4a2: (TS20, RNA in situ)
- Ptprz1: (TS20, RNA in situ)
- Rad23b: (TS20, RNA in situ)
- Rarb: (TS21, RT-PCR) PMID:19303107
- Rbms2: (TS20, RNA in situ)
- Rbp1: (TS21, RNA in situ)
- Reck: (TS21, RNA in situ)
- Ret: (TS21, RT-PCR) PMID:32562756; (TS20, RNA in situ)
- Rhoa: (TS20, RNA in situ)
- Riok2: (TS20, RNA in situ)
- Robo2: (TS21, RNA in situ); (TS21, western) PMID:32562756; 1 more
- Rps9: (TS20, RNA in situ); (TS21, RNA in situ)
- Sae1: (TS20, RNA in situ)
- Scnn1b: (TS21, RNA in situ)
- Sema5a: (TS21, RNA in situ)
- Sgcb: (TS20, RNA in situ)
- Sh3bgrl: (TS20, RNA in situ)
- Shh (sonic hedgehog signaling molecule): (TS20, RNA in situ)
- Six1: (TS21, knock-in reporter) PMID:21968101
- Ska1: (TS21, RNA in situ)
- Slc3a1: (TS21, RNA in situ)
- Slc9a2: (TS21, RNA in situ)
- Slco4c1: (TS21, RNA in situ)
- Slit2: (TS21, RT-PCR) PMID:19303107; (TS21, RNA in situ)
- Smarcd1: (TS20, RNA in situ)
- Smchd1: (TS20, RNA in situ)
- Sox17: (TS21, RNA in situ)
- Sparc: (TS20, RNA in situ)
- Spry2: (TS21, RNA in situ)
- Srrd: (TS20, RNA in situ)
- Srrm1: (TS20, RNA in situ)
- St3gal3: (TS21, RNA in situ) PMID:10403125
- Syisl: (TS21, RNA in situ)
- Tagln: (TS21, RNA in situ); (TS21, knock-in reporter) PMID:20428474
- Tcn2: (TS21, RNA in situ)
- Tdrkh: (TS21, RNA in situ)
- Tgfb1i1: (TS21, RNA in situ)
- Tgfb2: (TS20, RNA in situ)
- Tgfbi: (TS20, RNA in situ)
- Tgfbr1: (TS21, RNA in situ)
- Tgm5: (TS21, RNA in situ)
- Th: (TS21, immunohistochemistry)
- Timp2 (tissue inhibitor of metalloproteinase 2): (TS20, RNA in situ)
- Tmem255a: (TS21, RNA in situ)
- Tmem45a: (TS21, RNA in situ)
- Top2b: (TS21, RNA in situ)
- Trim35 (tripartite motif-containing 35): (TS21, RNA in situ)
- Trpc2: (TS20, RNA in situ)
- Tshz3: (TS21, RNA in situ)
- Ttr: (TS21, RNA in situ)
- Tubb3: (TS21, immunohistochemistry)
- Uchl1: (TS21, immunohistochemistry)
- Unc5cl: (TS21, RNA in situ)
- Upk1b: (TS20, RNA in situ); (TS21, RNA in situ)
- Upk3a: (TS21, RNA in situ)
- Usp39: (TS20, RNA in situ)
- Vbp1: (TS20, RNA in situ) PMID:9931330
- Vcan: (TS20, RNA in situ)
- Vhl: (TS21, RNA in situ) PMID:8521303
- Vldlr: (TS21, RNA in situ)
- Wfdc2: (TS20, RNA in situ)
- Wnt4: (TS21, RNA in situ); (TS20, RNA in situ)
- Wnt5a: (TS21, RNA in situ)
- Wnt7a: (TS21, RNA in situ)
- Wnt7b: (TS21, RNA in situ)
- Ywhaq: (TS20, RNA in situ)

Further genes annotated to more specific terms (35):
Ctnnb1, Klf4, Synm, Neo1, Sox11, Mir202, Efnb2, Mir674, Myocd, Foxk1, Mir709, Chrm3, Lgals3, Mir137, Trp63, Mir503, Bmp4, Bmp5, Zim1, Gli1, Pkd2, Lef1, Rarg, Fzd4, Ppp1r12a,
Etv4, Hoxa13, Gata2, Tgfb1, Prom1, Peg3, Srf, Ptch1, Wnt2, Pitx2
